Phenotype: fertile (part 4 of 4)
Species: Drosophila melanogaster
Database: FlyBase phenotype annotations (phenotypic class, or the anatomical structure affected)
Description: A phenotype that is the ability to produce fertilized eggs as a result of mating.
Identifier: FBcv:0000374
Parent terms: is a phenotypic class
Child terms with annotated genes: semi-fertile (170); male fertile (437); female fertile (371)
Aspect: phenotypic class
Further genes annotated only to more specific terms: 523

Genes whose perturbation gives this phenotype, continued:
- Polr3G: Polr3G<c02392>
- polybromo: polybromo<EY14730>; polybromo<EY14080>
- PolZ1: PolZ1<B1> PMID:1474914; PolZ1<A1> PMID:1474914
- pon: pon<e02353>
- porin: porin<f03616>
- POSH: POSH<EY10354>
- Pp1alpha-96A: Pp1α-96A<EY12810>; Pp1α-96A<2> PMID:17513890
- PpD6: PpD6<KG08989>
- ppk11: ppk11<f02053>
- ppk23: ppk23<c03836>
- ppk29: ppk29<f06838>
- ppk8: ppk8<KG10039>
- ppk9: ppk9<EY10905>
- PPP1R15: PPP1R15<e02638>
- Ppt2: Ppt2<c02813>
- PQBP1: PQBP1<PL00109>
- prage: prage<d10828>
- PRAS40 (Proline-rich Akt substrate 40 kDa): PRAS40<EY10689>; PRAS40<KO> PMID:22264732
- prc: prc<MB03017> PMID:23874219; prc<MB03017> PMID:29685999
- prd1: prd1<e02295>
- primo-1: primo-1<f03836>
- primo-2: primo-2<f03836>
- PRL-1: PRL-1<EY11934>; PRL-1<EY15156>
- Proc: Proc<c04750>
- prod: prod<EY11391>
- prom: prom<EY08306>
- Prosap: Prosap<749> PMID:29074576; Prosap<138> PMID:29074576; Prosap<8k> PMID:29074576; 1 more
- Prosbeta4: Prosβ4<c05852>
- Prosbeta7: Prosβ7<EY10024>
- Prp16: Prp16<EY07780>; Prp16<EY07051>
- Prp18: Prp18<c07155>
- Prp5: Prp5<EY13571>
- prt: prt<1> PMID:22017990
- Prx1: Prx1<f03548>
- Prx4: Prx4<f01922>
- Psa: Psa<unspecified> PMID:11819115
- PsGEF: PsGEF<Δ55> PMID:19422675; PsGEF<e02316>; PsGEF<Δ21> PMID:19422675
- PSMG1: PSMG1<f01807>
- Psn: Psn<Δloop.αTub84B.Tag:MYC> PMID:19191327
- psq: psq<EY09535>; psq<EY13993>; psq<EY09308>
- PTP-ER: PTP-ER<f02707>
- Ptp10D: Ptp10D<101> PMID:10648238; Ptp10D<1> PMID:10648238
- Ptp4E: Ptp4E<1> PMID:18237413
- Ptp61F: Ptp61F<f06926>; Ptp61F<LA00327>
- Ptp99A: Ptp99A<EY08245>
- Ptpmeg: Ptpmeg<EY14306>; Ptpmeg<1> PMID:17138662; Ptpmeg<EY12179>; 2 more
- Ptpmeg2: Ptpmeg2<f06600>
- puc: puc<EY09772>; puc<E69> PMID:14602080
- pum: pum<EY08312>; pum<PL00610>; pum<EY00114>; 2 more
- puml: puml<KG09852>; puml<1> PMID:31164391
- Pura: Pura<f01768>; Pura<c03487>
- Pvf3: Pvf3<EY09531>
- Pvr: Pvr<f06259>
- PVRAP: PVRAP<PL00219>
- pwn: pwn<f04831>
- px: px<e02948>; px<EY10083>; px<EY10541>; 1 more
- pxb: pxb<37-2> PMID:12128201
- Pxn (Peroxidasin): Pxn<f07229>
- PXo: PXo<PL00048>
- pyd: pyd<ex147> PMID:31171632; pyd<ex147> PMID:21200027; pyd<PL00355>; 2 more
- pyd3: pyd3<d00812>; pyd3<Lb10> PMID:16361227; pyd3<La2> PMID:16361227; 1 more
- qin: qin<e03728>
- qm: qm<f01604>; qm<2> PMID:9611212; qm<89> PMID:9611212; 2 more
- qsm: qsm<F17fs> PMID:33545042
- qtc: qtc<d00941>
- qua: qua<EY03072>
- qvr: qvr<1> PMID:8776866; qvr<EY04063>
- r-l: r-l<e01755>
- rab: rab<1>
- Rab11: Rab11<93Bi> PMID:11454766
- Rab14: Rab14<CRISPR> PMID:33666175; Rab14<EY04032>; Rab14<null> PMID:24119134
- Rab18: Rab18<CRISPR> PMID:33666175
- Rab19: Rab19<Gal4-KO> PMID:33666175
- Rab21: Rab21<CRISPR> PMID:33666175
- Rab23: Rab23<CRISPR> (adult stage) PMID:33666175
- Rab26: Rab26<CRISPR> PMID:33666175
- Rab27: Rab27<EY05588>; Rab27<Gal4-KO> PMID:33666175; Rab27<Gal4-KO> PMID:22000105; 1 more
- Rab3 (Rab3): Rab3<rup> PMID:20005823; Rab3<rup> PMID:33666175
- Rab3-GEF: Rab3-GEF<SC225> PMID:27022630; Rab3-GEF<EY06511>; Rab3-GEF<EY14421>
- Rab32: Rab32<EY07166>; Rab32<ltd-1> PMID:33666175
- Rab39: Rab39<CRISPR> PMID:33666175
- Rab3GAP1: Rab3GAP1<c00037>
- Rab4: Rab4<Gal4-KO> PMID:33666175
- Rab40: Rab40<CRISPR> PMID:33666175; Rab40<f03950>
- Rab7: Rab7<EY10675>
- Rab9: Rab9<CRISPR> PMID:33666175
- Rab9D: Rab9D<f06390>
- RabX1 (RabX1): RabX1<Gal4-KO> (embryonic stage) PMID:33666175
- RabX4: RabX4<CRISPR> PMID:33666175
- RabX5: RabX5<e04143>
- RabX6 (RabX6): RabX6<Gal4-KO> PMID:33666175
- Rad1: Rad1<f02242>
- RalGPS: RalGPS<EY01316>
- Ran: Ran<EY05705>
- RanBP3: RanBP3<EY10605>
- ranshi: ranshi<e00091>
- RapGAP1 (Rap GTPase activating protein 1): RapGAP1<e04634>
- ras: ras<EY11520>; ras<MR5B2> PMID:6815525
- Ras64B: Ras64B<17> PMID:32061885; Ras64B<3> PMID:32061885
- raskol (raskol): raskol<EY14562>; raskol<EY12035>
- rasp: Rsp<i> PMID:17246219; Rsp<i16> PMID:2470640
- Rassf (Ras association family member): Rassf<X36> PMID:17174922; Rassf<X16> PMID:17174922; Rassf<35> PMID:35905720; 3 more
- rau: rau<f04153>
- raw: raw<dcp-1> PMID:31492772
- rb (ruby): rb<66a>; rb<50j>
- Rbf: Rbf<EY07209>
- Rbfox1 (RNA-binding Fox protein 1): Rbfox1<PL00487>
- rbl: rbl<1>
- Rbp1: Rbp1<e04474>
- Rbp1-like: Rbp1-like<e03624>
- Rbp6: Rbp6<1> PMID:23209605; Rbp6<3> PMID:23209605; Rbp6<PL00268>; 1 more
- Rca1: Rca1<e02614>
- Rcc1: Rcc1<EY06262>
- Rcd-1 (Required for cell differentiation 1): Rcd-1<EY05185>
- Rcd2: Rcd2<LA00176>
- Rcd6: Rcd6<e00423>
- rdx: rdx<EY16412>; rdx<EY15242>; rdx<EY11582>
- RecQ5: RecQ5<5> PMID:21203963; RecQ5<D2> PMID:19013260; RecQ5<D1> PMID:19013260
- ReepA: ReepA<Δ275> PMID:25096240; ReepA<Δ258> PMID:25096240
- ReepB: ReepB<EY06796>; ReepB<EY05130>
- REG: REG<e03858>
- regucalcin: regucalcin<f06398>
- Rel: Rel<EY08061>; Rel<E20> PMID:37995529
- rempA: rempA<e02928>
- Reph: Reph<KG01552>
- REPTOR-BP: REPTOR-BP<c02273>
- Ret: Ret<ko> PMID:30157422
- Rfx: Rfx<c02503>
- rg: rg<7>
- Rga (Regena): Rga<EY10731>
- Rgk1: Rgk1<f04245>
- Rgl: Rgl<EY02700>
- Rh4: Rh4<e04456>
- rha: rha<e00367>
- Rhau: Rhau<EY09315>
- rhi: rhi<EY09850>
- rho-4: rho-4<EY06222>
- rho-5: rho-5<c01455>
- RhoGAP100F: RhoGAP100F<dRhoGAP> PMID:31353313
- RhoGAP5A: RhoGAP5A<f06460>
- RhoGAP92B: RhoGAP92B<EY16521>
- RhoGAP93B: RhoGAP93B<EY06358>
- RhoGAPp190: RhoGAPp190<EY08765>
- RhoGEF2: RhoGEF2<EY08391>
- RhoGEF3: RhoGEF3<KO> PMID:29101098
- RhoGEF4: RhoGEF4<EY15427>
- RhoGEF64C: RhoGEF64C<PL00309>
- Ric: Ric<1> PMID:21737674; Ric<2> PMID:21737674
- Rich: Rich<f03772>
- rictor (rapamycin-insensitive companion of Tor): rictor<Δ1> PMID:17369395; rictor<Δ2> PMID:17369395; rictor<EY08986>
- Rif1: Rif1<PP1.EGFP> PMID:35733247; Rif1<KO> PMID:35733247; Rif1<KO> PMID:29746464
- Rift: Rift<PL00021>
- Rilpl: Rilpl<EY06476>
- Rim: Rim<Ex73> PMID:23175814; Rim<EY05246>; Rim<EY12862>; 1 more
- rin: rin<EY05170>
- ringer: ringer<f08099>
- rk: rk<11P> PMID:12151362; rk<crm>; rk<4>; 1 more
- Rlip: Rlip<c02656>
- rlu: rlu<1>
- RluA-1: RluA-1<EY13178>
- rm: rm<1>
- rmp: rmp<1>
- rn: rn<f01856>; rn<89>
- Rnb: Rnb<f05400>; Rnb<f04616>
- Rnf11: Rnf11<e04618>
- Rnf146: Rnf146<EY09040>
- RNF220: Rnf220<EY05758>
- robl: robl<f03905>
- robo1: robo1<EY12526a>; robo1<robo1> PMID:20144763; robo1<SD-CD8> PMID:19030109; 1 more
- robo2: robo2<robo2> PMID:20144763
- robo3: robo3<robo3> PMID:20144763
- Roc2: Roc2<KG07982> PMID:22359584; Roc2<f00911>
- rod: rod<EY04576>
- rols: rols<5a> PMID:16169193
- roq: roq<EY09493>
- Ror: Ror<4> PMID:30341100
- row: row<c00387>
- Rox8: Rox8<KO> PMID:33203680; Rox8<EY04187>
- RPA1: RPA1<c01306>
- Rpe: Rpe<f05482>
- RpL17: RpL17<c02747>
- RpL23A: RpL23A<f02629>
- RpL7A: RpL7A<e02336>
- RpS24: RpS24<f06717>
- RpS3: RpS3<5>
- RpS7: RpS7<K2R> PMID:39127721
- RpS9: RpS9<f03376>
- rr: rr<55i>
- Rrp6 (Rrp6): Rrp6<StrepII-3XFLAG>; Rrp6<StrepII-3XFLAG> PMID:40991927
- Rsbp15: Rsbp15<GFP> PMID:31281031
- rsi: rsi<1>
- Rtca: Rtca<NP5057> PMID:25961792
- RtcB: RtcB<f05494>
- rtet: rtet<EY07907>; rtet<d11525>
- Rtnl1: Rtnl1<1.W> PMID:16847576; Rtnl1<1.R> PMID:17327273
- Rubicon: Rubicon<f04462>
- rud: rud<1>
- rudhira: rudhira<f02881>
- rush: rush<EY04977>
- rux: rux<e00579>
- ry: ry<506> PMID:11486795
- RYa-R: RYa-R<c01146>
- S2P: S2P<EY11387>
- S50.3: S50.3<S50.3> PMID:16118190
- S6KL: S6KL<EY10051>; S6KL<EY03103>; S6KL<158> PMID:25748449; 2 more
- Saf6: Saf6<EY05869>
- SAK: SAK<Ubi.GFP> PMID:18555779
- salto (salto): salto<d09417>; salto<f07564>
- Samuel: Samuel<EY15876>
- sand: sand<e00867>
- Sans (Scaffold protein containing ankyrin repeats and SAM domain): Sans<EY07302>
- Sap-r: Sap-r<e01294>
- Sap130 (Sin3A-associated protein 130): Sap130<c03966>
- Sap47: Sap47<EY07944>; Sap47<156> PMID:15117418; Sap47<201> PMID:15117418; 1 more
- sas: sas<d01006>
- Sas-6: Sas-6<c02901>
- saw: saw<2>; saw<1>
- sbb: sbb<EY02778>
- sbm: sbm<EY09200>
- Sbp2: Sbp2<ex83> PMID:16979558
- sc: sc<Fah> (male); sc<260-20>; sc<V2> (male); 4 more
- SC35: SC35<EY07391>
- scaf6: scaf6<c04944>
- Scamp: Scamp<63A> PMID:25478561; Scamp<50B> PMID:25478561
- SCAR: SCAR<k13811> (germline clone) PMID:11854309
- scat: scat<EU2290>
- scb: scb<EY02806>; scb<EY07563>
- sced (scrambled): sced<Ex32> PMID:11146628; sced<Ex20> PMID:11146628
- sch: sch<1>
- scny: scny<EP3076> PMID:19217892; scny<GS13668> PMID:19217892; scny<GS7353> PMID:19217892
- Scoop: Scoop<1>
- SCOT: Scot<f00344>
- scpr-B: scpr-B<e00007>
- scramb1: scramb1<EY07744>; scramb1<43> PMID:38878170
- scrib: scrib<c06968>; scrib<EY04509>
- Scsalpha1: Scsα1<c01235>
- scu: scu<f05851>
- scyl: scyl<24xMS2> PMID:35246556; scyl<unspecified> PMID:15545626
- sd: sd<2>; sd<E3>
- Sdc: Sdc<EY04602>; Sdc<EY07208>
- Sdhaf3: Sdhaf3<null> PMID:24954417
- SdhB: SdhB<EY12081>
- sdt: sdt<GFP3> PMID:28400441; sdt<Δ3-GFP> PMID:28400441; sdt<Δ3> PMID:28400441
- Sec23: Sec23<EY06757>
- Seipin: Seipin<null> PMID:21533227
- Sema2a: Sema2a<EY08184>
- Sema2b: Sema2b<f02042>
- Septin2: Septin2<EY05856>
- Septin5: Septin5<1> PMID:24433211; Septin5<2> PMID:24433211
- Serinc (Serine incorporator): Serinc<f01124>
- SerT: SerT<2xFLAG>
- sesB: sesB<EY08924>
- Set: Set<EY09821>
- sev: sev<f02355>
- sfc: sfc<1>
- sfl: sfl<KG10053>
- Sfp24Bd: Sfp24Bd<GLO> PMID:25820349
- Sfxn1-3: Sfxn1-3<d06383>
- Sgf11: Sgf11<PL00185>
- sgg: sgg<PQ-SFS> PMID:32760087; sgg<PM-SFS> PMID:32760087; sgg<ZCL1626> PMID:15269269; 7 more
- sgl: sgl<EY04671>
- Sgt1 (suppressor-of-G2-allele-of-skp1): Sgt1<f07676>
- Sh (Shaker): Sh<5P>; Sh<mns> PMID:15858564; Sh<4>; 1 more
- SH3PX1: SH3PX1<EY08084>
- shakB: shakB<f00199>
- shams: shams<e03446>; shams<e01256>
- Shawl (Shaw-like): Shawl<f04377>
- shep: shep<EY04794>
- shf: shf<2>
- shn: shn<zf1.2.4.5> PMID:38344065
- shr: shr<1>
- shrb: shrb<EY05194>
- shu (shutdown): shu<EY08563>
- SiaT: Siat<S23> PMID:20445073
- sigmar: sigmar<EY06821>
- Sik3: Sik3<f03280>; Sik3<EY14354>
- sim (single-minded): sim<f05216>
- simj: simj<EY06297>
- Sin1: Sin1<e03756>; Sin1<e03756> PMID:17369395
- sip2 (septin interacting protein 2): sip2<7> PMID:30726162
- sip3: sip3<EY11980>
- Sirt1 (Sirtuin 1): Sirt1<17> PMID:20711363; Sirt1<2A-7-11> PMID:19951294
- Sirt7: Sirt7<f07159>
- Six4: Six4<EY09833>
- siz: Iqsec<LA00033>
- SK: SK<f07979>; SK<1> PMID:21957252
- Sk1: Sk1<1> PMID:21321100; Sk1<2> PMID:21321100
- Sk2: Sk2<KG05894> PMID:21321100
- skarped-wing: skarped-wing<44k19>
- skd: skd<EY07369>
- Skel: Skel<f03543>
- SKIP: SKIP<EY06961>; SKIP<EY09050>; SKIP<PL00026>
- skl: skl<e1> PMID:23519152; skl<e3> PMID:23519152; skl<e4> PMID:23519152; 1 more
- SkpA: SkpA<G49> PMID:12401167; SkpA<J6> PMID:12401167
- sl: sl<EY01683>
- slb: slb<1>
- slc: slc<1>
- Slc25A46a: Slc25A46a<e00903>
- slf (schlaff): slf<c02010>
- slif (slimfast): slif<EY03570>
- slm10A (slim at 10A): slm10A<1>
- slo: slo<f05915>; slo<e03162>
- Slob: Slob<PL00361>
- slt: slt<1>
- slw: slw<1>
- sm: sm<EY07191>; sm<2> PMID:9178010
- sma: sma<1>
- smal: smal<f05536>
- SMC1: SMC1<c00402>
- SMC2: SMC2<f05586>
- smd: smd<1>
- smg: smg<e04096>; smg<PL00423>
- smh: smh<1>
- Smn: Smn<E33> PMID:17353360
- Smr: Smr<EY15527>
- Sms: Sms<f01110>
- SMSr: SMSr<PL00377>; SMSr<EY06091>
- Smug: Smug<f01940>
- Smurf: Smurf<11R> PMID:11703946; Smurf<15C> PMID:11703946
- Smvt: Smvt<e01332>
- Smyd4-2: Smyd4-2<e01302>
- Smyd4-3: Smyd4-3<f02286>
- SmydA-3 (SET and MYND domain containing, arthropod-specific, member 3): SmydA-3<e02595>
- SmydA-9: SmydA-9<e03600>
- sn: sn<4> PMID:8163553; sn<AL2>; sn<P1>; 5 more
- snama: snama<c00805>
- SNF4Agamma: SNF4Aγ<EY07066>
- Snmp1: Snmp1<2> PMID:17943085; Snmp1<1> PMID:17943085
- snoRNA:Me18S-C1968 (ncRNA): snoRNA:CD60<G8117> PMID:35648437
- Snp: Snp<c00465> PMID:17135487; Snp<c00465>; Snp<EY16388>; 2 more
- snRNA:U1:21D: snRNA:U1:21D<Δ> PMID:37917726
- snRNA:U1:82Eb: snRNA:U1:82Eb<Δ> PMID:37917726
- snRNA:U1:95Ca: snRNA:U1:95Ca<Δ> PMID:37917726
- snRNA:U1:95Cb: snRNA:U1:95Cb<Δ> PMID:37917726
- snRNA:U1:95Cc: snRNA:U1:95Cc<Δ> PMID:37917726
- snRNA:U2:34ABa: snRNA:U2:34ABa<EY07636>
- Snx1: Snx1<1> PMID:22041890
- Snx27: Snx27<25> PMID:30661800
- Snx3: Snx3<EY05688>
- Snx6: Snx6<1> PMID:22041890
- snz: snz<C32> PMID:18478054
- Socs36E: Socs36E<EY06665>; Socs36E<PZ1647> PMID:19797664
- Socs44A (Suppressor of Cytokine Signaling at 44A): Socs44A<f07030>
- Sod2: Sod2<KG06854> PMID:14704205
- sofe: sofe<EY05127>
- Sol1: Sol1<c02594>
- som: som<1>
- sona (sol narae): sona<c05320>
- Sos: Sos<KG10074>
- sosie (sosie): sosie<4> PMID:23213377; sosie<5> PMID:23213377
- sov: sov<EY10575>
- sowah: sowah<f01127>
- Sox21a: Sox21a<JC2> PMID:27187149; Sox21a<6> PMID:26690827; Sox21a<8> PMID:26690827; 1 more
- Sox21b: Sox21b<f06429>
- SP1173: SP1173<c06239>
- spag: spag<EY11196>
- spartin: spartin<1> PMID:23439121
- spas: spas<EY11760>
- Spec2: Spec2<EY05334>
- spen: spen<EY12567>
- Spf45: Spf45<J23> PMID:17154718; Spf45<KG02503> PMID:17154718
- Spg7: Spg7<e03358>; Spg7<f06350>; Spg7<del> PMID:29467464
- spi: spi<EY14184>
- spict: spict<mut> PMID:17220882
- spidey: spidey<EY08252>
- spin: spin<EY08566>; spin<EY10097>
- spn-D (spindle D): spn-D<f01933>
- Spn42Da (Serpin 42Da): Spn42Da<d08261>
- Spn75F: Spn75F<PL00310>
- Spn77Bc (Serpin 77Bc): Spn77Bc<SK4> PMID:29051389; Spn77Bc<e01796>
- Spn88Eb: Spn88Eb<e04451>
- spo: spo<e02785>
- spoon: spoon<EY08737>
- SppL: SppL<EY06831>; SppL<PL00437>
- spri: spri<6G1> PMID:16054027
- sprt: sprt<e01563>
- Sptr: Sptr<f04272>
- spz3: spz3<EY06670>
- spz5: spz5<e03444>; spz5<e03444> PMID:19018662
- spz6: spz6<c01763>
- sqh: sqh<SuperNova-Red> PMID:31353316
- Sqor: Sqor<PL00326>
- sra: sra<EP3462>
- Src42A: Src42A<EY08937>
- Src64B: Src64B<EY12445>; Src64B<EY16432>; Src64B<BGT-T063> PMID:9655810
- srd: srd<1>
- Srf: Srf<1>
- srl: srl<EY05931>
- Srpk79D: Srpk79D<c00270>
- Srr: Srr<c04459>
- ss (spineless): ss<aSp>; ss<f07846>; ss<aH> (recessive)
- Ssb-c31a: Ssb-c31a<e02272>
- Sse: Sse<f03027>
- ssep: ssep<c00440>
- ssp3: ssp3<LA00105>
- ssx: ssx<d05625>; ssx<EY14203>
- St3: St3<c01555>
- Stacl: Stacl<ΔSH3.1> PMID:33168737
- stai: stai<exC> PMID:16580994
- Stam: Stam<e00677>
- stan: stan<f00907>
- Stat92E: Stat92E<EY10528>
- stb: stb<1>
- Ste12DOR: Ste<R301.2>
- ste24a: ste24a<e00442> PMID:22690372; ste24a<c02930> PMID:22690372
- ste24c: ste24c<c04444>; ste24c<c04444> PMID:22690372
- stet: stet<EY07108>
- stg: stg<EY12388>
- stg1: stg1<KG10455>; stg1<EY06948>; stg1<f08012>
- stil: stil<EY16156>; stil<EY11912>
- Stoml2: Stoml2<f02243>
- Strica: Strica<4> PMID:17464325; Strica<2> PMID:17464325; Strica<1> PMID:17464325; 1 more
- Strip: Strip<e04482>; Strip<f01271>
- sturkopf: sturkopf<35.7> PMID:30917324
- stwl: stwl<EY00146>
- stx (stuxnet): stx<EY09779>; stx<EY11520>; stx<EY11224>; 1 more
- sty: sty<EY11239>
- Su(dpp)39CDE: Su(dpp)39CDE<1>
- su(dpy[ov]): su(dpy<ov>)<1>
- Su(H): Su(H)<EY07695>
- Su(P): mPges2<EY13245>
- su(r): su(r)<C5> PMID:16361227; su(r)<C4> PMID:16361227; su(r)<C11> PMID:16361227; 2 more
- Su(var)2-10 (Suppressor of variegation 2-10): Su(var)2-10<EY01453>
- Su(var)2-13: Su(var)2-13<01> PMID:2505058
- Su(var)2-7: Su(var)2-7<01> PMID:2505058
- Su(var)3-2: Su(var)3-2<unspecified> PMID:2505058
- Su(var)3-7: Su(var)3-7<9> PMID:12136016
- Su(var)3-9: Su(var)3-9<unspecified> PMID:2505058
- Su(z)2: Su(z)2<EY09805>
- subdued: subdued<EY09647>
- Sugb: Sugb<PL00379>; Sugb<EY11147>
- Sulf1: Sulf1<ΔP2> PMID:20637191; Sulf1<Δ1> PMID:21305649; Sulf1<ΔP1> PMID:21806980; 2 more
- Surf4: Surf4<EY13994>
- Surf6: Surf6<PL00324>
- sut1: sut1<EY12588>; sut1<d07339>
- SuUR: SuUR<ES> PMID:9636184; SuUR<PL00327>
- sv: sv<spa-p65>
- Svil: Svil<EY06775>
- Swim: Swim<KO> PMID:32699409; Swim<EY09931>
- Swip-1: Swip-1<EY08031>
- swy: swy<1>
- Sxl: Sxl<EY06108>
- syd: syd<PL00426>
- Syn: Syn<79> PMID:15255973; Syn<f04401>; Syn<e00238>; 1 more
- Syngr: Syngr<2> PMID:23238721; Syngr<1> PMID:23238721
- Syp: Syp<PL00557>
- Syt12: Syt12<f00785>
- Syt4 (Synaptotagmin 4): Syt4<EY12073>; Syt4<GFP-2M> PMID:27223326
- Syx17: Syx17<f01971>
- Syx6 (Syntaxin 6): Syx6<EY14508>
- t (tan): t<d07784>
- t-Grip128: t-Grip128<Δ65> PMID:34660584
- T3dh: T3dh<EY09338>
- T48: T48<X3.1> PMID:7915131; T48<CC1.2> PMID:7915131; T48<V2.1> PMID:7915131; 1 more
- tadr: tadr<d03356>
- Taf2: Taf2<c03353>
- Taf8: Taf8<EY16767>
- Takl2: Takl2<d10454>
- Tango5: Tango5<GFP> PMID:34019822
- tant: tant<2> PMID:11397012
- tapas (tapas): tapas<125> PMID:25287931; tapas<EY09766>
- tara: tara<EY14814>; tara<β.Ubi-p63E> PMID:11861561
- Targ1: Targ1<EY15412>
- Task7: Task7<f05437>
- tau: tau<EP3203> PMID:12874119; tau<c05068>; tau<EP3597> PMID:12874119
- taw: taw<1>
- Tb: Tb<1>
- tbc: tbc<f00215>
- Tbc1d15-17: Tbc1d15-17<d05023>
- TBC1D23: TBC1D23<EY11485>
- TBC1d7: TBC1d7<EY08283>
- Tbca: Tbca<c02022>
- Tbcb: Tbcb<e04210>
- Tbcc: Tbcc<f06868>
- tbd: tbd<1>
- Tbh: Tbh<rM6> PMID:8656284; Tbh<rM11> PMID:8656284
- TBPH: TBPH<KO.hTARDBP.WT.DsR+> PMID:28686708; TBPH<EY10530>
- tc: tc<1>
- tdd: tdd<1>
- tei (teiresias): tei<EY06334>; tei<f00157>
- ten: ten<1>
- Ten-a: Ten-a<e03855>
- Ten-m: Ten-m<EY03921>; Ten-m<PL00007>
- Tengl3 (Testis EndoG-Like 3): Tengl3<f06847>
- Tengl4: Tengl4<c03216>
- Tep3: Tep3<d03976>
- teq: teq<f01792> PMID:26265729; teq<f01792>
- Tet (Ten-Eleven Translocation (TET) family protein): Tet<del-CXXC> PMID:25936838
- tfc: tfc<e00088>
- TfIIA-L: TfIIA-L<e01040>
- TfIIEbeta: TfIIEβ<e00364>
- tft: tft<1>
- Tgi: Tgi<e01789>
- Thin-wing (Thin-wing): Thin-wing<1>
- thm: thm<1>
- tho2: tho2<c02867>
- thoc6: thoc6<e00298>
- Thor: Thor<2> PMID:10811906; Thor<2> PMID:19684592; Thor<k13517> PMID:10811906
- ths: ths<G18816> PMID:19515694
- Tie: Tie<e03394> PMID:25959206
- tim: tim<f01253>
- timeout: timeout<c06976>
- tin: tin<R321N> PMID:37691628
- tio: tio<473> PMID:15936749
- Tip60: Tip60<e02395>
- Tis11: Tis11<G1183> PMID:25342740; Tis11<EY09433>; Tis11<EY09107>; 1 more
- Tk: Tk<Δ1> PMID:24439378
- tkd: tkd<1>
- TkR99D (Tachykinin-like receptor at 99D): TkR99D<f02797>; TkR99D<EY15806>
- tkv: tkv<EY14603>; tkv<ca.bam.GFP> (female limited) PMID:21145463; tkv<ca.bam> (female limited) PMID:21145463
- TM9SF4: TM9SF4<1> PMID:18796536
- Tmc: Tmc<f01875>
- Tmem131: Tmem131<EY09141>
- Tmem214: Tmem214<f07745>
- Tmem43: Tmem43<18> PMID:35869176
- Tmep: Tmep<EY09136>
- tms: tms<1>
- Tmtc1: Tmtc1<EY11282>
- Tmtc2: Tmtc2<f02775>
- Tmx3: Tmx3<EY06082>
- tn: tn<f02741>
- Tnks: Tnks<m250> PMID:24768997
- to (takeout): to<c00632>
- toc: toc<KG08989>; toc<f03317>
- tok: tok<EY00956>
- Toll-6: Toll-6<ex70> PMID:21158756; Toll-6<ex13> PMID:21158756
- Toll-9: Toll-9<c05666>; Toll-9<EY14405>
- Tollo: Tollo<58> PMID:21158756; Tollo<59> PMID:21158756
- tonomacrochaetae: tonomacrochaetae<1>
- Top3beta: Top3β<37> PMID:16762337; Top3β<16> PMID:16762337; Top3β<26> PMID:16762337; 2 more
- tor: tor<e00150>
- TORIP: TORIP<Δ11> PMID:34313336
- tou: tou<EY11548>; tou<EY08961>
- tow: tow<LA00200>
- Tpi: Tpi<EY03361>; Tpi<EY11806>
- Tpl94D: Tpl94D<MB06354> PMID:25464903
- tpr: tpr<mCherry> PMID:30601807
- Tpt (tRNA 2'-phosphotransferase): Tpt<f05871>
- tra: tra<e01760>
- Trap1: Trap1<EY10238>; Trap1<EY21851> PMID:26631731; Trap1<D6> PMID:26631731
- trbd: trbd<Delta> PMID:18281465
- Tre1: Tre1<Δ10> PMID:22178499; Tre1<Δ28> PMID:22178499; Tre1<Δ25> PMID:22178499
- Treh: Treh<EY06982>; Treh<EY14712>
- Trf4-1: Trf4-1<EY14679>
- Trf4-2: Trf4-2<EY05585>; Trf4-2<NP2505> PMID:18765642
- Trhn: Trhn<c01440>
- Trim9: Trim9<46> PMID:21338947; Trim9<5> PMID:21338947
- Trl: Trl<3xFLAG-mEos3.2>
- Trm7-34: Trm7-34<e02001>
- Trmt6: Trmt6<e01579>
- tRNA:Pro-CGG-2-2: tRNA:Pro-CGG-2-2<EY06328>
- tRNA:Tyr-GTA-1-3: tRNA:Tyr-GTA-1-3<DtT> PMID:2505255
- trol: trol<EP1160> PMID:12203732
- Trpgamma (Transient receptor potential cation channel gamma): Trpγ<G4> PMID:26028119; Trpγ<1> PMID:26028119
- Trpml: Trpml<PL00182>
- TrpRS-m: TrpRS-m<EY08134>
- trr: trr<EY06632>
- Trs20: Trs20<f01855>
- trsn: trsn<EY06981> PMID:17275950; trsn<EY06981>; trsn<EY06981> PMID:17028328; 1 more
- trv (trivet): trv<f00299>
- trx (trithorax): trx<EY13717>
- Trx2: Trx2<T1> PMID:20600005
- Tsf1: Tsf1<f05108>
- Tsp33B: Tsp33B<EY16044>
- Tsp3A: Tsp3A<e03287>
- Tsp42Ei: Tsp42Ei<f03340>
- Tsp42Ej (Tetraspanin 42Ej): Tsp42Ej<d01125>
- Tsp42Ek: Tsp42Ek<e00673>
- Tsp42Ep: Tsp42Ep<c02475>
- Tsp42Eq (Tetraspanin 42Eq): Tsp42Eq<e03064>
- Tsp68C: Tsp68C<EY07135>
- Tsp96F: Tsp96F<EY03039>
- Tsr1: Tsr1<EY15867>
- Ttc19: Ttc19<f05160>
- tu(2)48: tu(2)48<49h>
- tu(2)bw: tu(2)bw<50j>
- tub: tub<e03259>; tub<EY12337>
- Tudor-SN: Tudor-SN<EY07875>
- twin: twin<d06069>
- twit: twit<160> PMID:22467519
- tx: tx<e01478>
- tyb2: tyb2<1>
- tyf: tyf<e00614>; tyf<EY14284>; tyf<EY12989>
- TyrR: TyrR<PL00092>
- Ubc10: Ubc10<EY08843>
- Ubc7: Ubc7<EY07340>
- Ube3a: Ube3a<35> PMID:27232889; Ube3a<6J> PMID:18701717; Ube3a<15B> PMID:18701717
- Ubi-p63E: Ubi-p63E<EY07341>
- Ubx (Ultrabithorax): Ubx<A>; Ubx<bx-W>
- Uch: Uch<f00912>
- Uck (Uridine-cytidine kinase): Uck<EY10942>
- Ucp4A: Ucp4A<DL> PMID:25145627
- Ucp4C: Ucp4C<e03988>
- Ude: Ude<EY08938>
- Uf: Uf<1>
- Ugt302E1: Ugt302E1<EY09968>
- Ugt36F1 (UDP-glycosyltransferase family 36 member F1): Ugt36F1<EY06116>
- Ugt49B2: Ugt49B2<f03067>
- Ulp1 (Ulp1): Ulp1<f05808>
- un: un<K>; un<P>
- unc: unc<f04004>
- Unc-115a (Uncoordinated 115a): Unc-115a<KG03651> PMID:17505850
- unc-13: unc-13<f07072>
- unc-45 (uncoordinated 45): unc-45<EY03034>
- Unc-76: Unc-76<EY09103>
- unc79: unc79<f03453>
- uno: uno<EY07021>
- Unr: Unr<c01923>
- up: up<1>; up<101> PMID:121656
- upd1: upd1<KI.HA> PMID:34651105
- upd2: upd2<Δ> PMID:23038775; upd2<Δ3-62> (recessive) PMID:16277982
- upd3: upd3<Δ> PMID:23038775; upd3<d11639>
- Upf2: Upf2<13D> PMID:22740637
- Upf3: Upf3<EY03241>; Upf3<1> PMID:21317294
- UQCR-C1: UQCR-C1<EY10998>
- UQCR-Q: UQCR-Q<KG08923>
- Uro (Urate oxidase): Uro<f04888>
- us (undersized): us<1>
- Usp1: Usp1<c05664>
- Usp10: Usp10<EY07544>
- Usp14: Usp14<f00779>
- Usp15-31 (Ubiquitin specific protease 15/31): Usp15-31<KG04149> PMID:29050293
- Usp47: Usp47<EY11769>
- v: v<S357> PMID:10656487; v<S393> PMID:10656487; v<604> PMID:8676923; 49 more
- vac: vac<1>
- Vago: Vago<ΔM10> PMID:18953338
- Vajk1: Vajk1<f03248>
- Vajk4: Vajk4<f05583>
- Vamp7: Vamp7<EY09354>
- vap: vap<KS67> PMID:12529440; vap<EY03941>
- Vap33: Vap33<47> PMID:12160747; Vap33<c00426>
- veli: veli<GE20172> PMID:18177979; veli<66> PMID:18177979; veli<54> PMID:18177979
- Veneno: Veneno<c04938>
- ver: ver<342> PMID:24733842
- Vha100-2: Vha100-2<EY10255>
- Vha100-3: Vha100-3<D3> PMID:32754202
- Vha100-5: Vha100-5<D5> PMID:32754202
- Vha14-1: Vha14-1<f03593>; Vha14-1<c01762>
- Vha16-1: Vha16-1<2> PMID:7983150; Vha16-1<m2> PMID:26436771; Vha16-1<6> PMID:7983150; 4 more
- Vha16-2 (Vacuolar H[+] ATPase 16kD subunit 2): Vha16-2<c05245>
- Vha44: Vha44<EY02202>
- VhaAC39-1: VhaAC39-1<cho-1>; VhaAC39-1<cho-2>
- vig: vig<EY07816>
- vig2: vig2<PL00470>; vig2<PL00470> PMID:19584931
- vilya: vilya<EY07076>
- vimar: vimar<B6-2-30>
- Vinc: Vinc<1> PMID:9280281
- vir-1: vir-1<EY08717>
- Vlet: Vlet<e04310>
- Vm32E: Vm32E<f06827>
- Vps16B: Vps16B<1> PMID:21282466
- Vps29: Vps29<EY11288>
- Vps33B: Vps33B<5.20> PMID:27496733
- Vps35: Vps35<KI-GFP> PMID:26700726; Vps35<KI> PMID:26700726; Vps35<D628N> PMID:26700726
- Vps37B: Vps37B<EY06250>
- vs: vs<P1>; vs<66a>
- vsg: vsg<EY08632>
- Vsx1: Vsx1<d07615>
- Vsx2: Vsx2<f02921>
- Vti1b: Vti1b<EY10682>
- Vtld: Vtld<f00638>
- w: w<57b>; w<e(g)> PMID:11962627; w<62d>; 2 more
- wash: wash<EY15549>
- Washed-eye: Washed-eye<1>
- WASp: WASp<EY06238>
- wat: wat<e00199>
- waw: waw<EY09604>
- wb: wb<4>; wb<3>
- wdn: wdn<EY09072>
- wdp: wdp<KO.ΔCDS> PMID:36897575; wdp<KO.ΔCDS> PMID:32049582
- Wdr24: Wdr24<f06205>
- Wdr59: Wdr59<1> PMID:36577058
- WDR79: WDR79<EY10247>
- Wdr82: Wdr82<EY08939>
- wek: wek<05271a> PMID:11102372; wek<05271a> PMID:10471707
- wfs1: wfs1<e03461>
- wg: wg<1>
- wgn: wgn<e00637>
- Whamy: Whamy<EY13506>; Whamy<Δ109> PMID:26675239; Whamy<Δ65> PMID:26675239
- wit: wit<LA00504>
- wls: wls<EY11001>
- wnd: wnd<PL00532>
- Wnt5 (Wnt oncogene analog 5): Wnt5<D7> PMID:12660735
- Wnt6: Wnt6<KO> PMID:24090348
- woc: woc<D1> PMID:22384357; woc<D2> PMID:22384357
- wrapper: wrapper<f02069>
- wrd: wrd<KG01108> PMID:18663356
- wrm1: wrm1<d02813>
- wrm2: wrm2<d02813>
- WRNexo (WRN exonuclease): WRNexo<Δ> PMID:24709634; WRNexo<e04496>
- wun (wunen): wun<EY11935>
- Wwox: Wwox<f04545>
- wx: wx<wxt>
- X11L: X11L<e03317>
- x16: x16<EY09353>
- XNP: XNP<406> PMID:19706533; XNP<5> PMID:20154359; XNP<403> PMID:19706533; 4 more
- Xpc: Xpc<B1> PMID:1474914
- XRCC1: XRCC1<f03685>
- Xrcc2: Xrcc2<CC> (female) PMID:32006716
- Xxylt: Xxylt<e03063>; Xxylt<Δcds> PMID:30169771
- yellow-e: yellow-e<c00645>
- yin: yin<d02176>
- yip3: yip3<c02887>
- ymp: ymp<EY07912>
- Yod1: Yod1<EY07831>
- Yp2: Yp2<e03312>
- Ypel: Ypel<T1-6> PMID:32461240; Ypel<T1-8> PMID:32461240
- yps: yps<JM2>
- ytr: ytr<EY10003>
- yuri: yuri<PL00114>
- Zasp52: Zasp52<G00189>
- Zasp66: Zasp66<ZCL0663>
- ZC3H3: ZC3H3<f01996>
- Zdhhc8: Zdhhc8<d00976>
- zfh1: zfh1<ΔRB> PMID:37995529
- Zip48C: Zip48C<EY11307>; Zip48C<EY11307> PMID:17895362
- Zip88E: Zip88E<EY11179>
- zld: zld<RD-mCherry> PMID:29261646; zld<EDD> PMID:29261646; zld<mCherry> PMID:29261646; 2 more
- Zmynd10: Zmynd10<EY10866>
- ZnT41F: ZnT41F<EY09370>
- ZnT63C (Zinc transporter 63C): ZnT63C<c01408>
- ZnT77C: ZnT77C<EY12052>
- zuc: zuc<f01342>; zuc<EY11457>
- Zwilch: Zwilch<c04101>; Zwilch<PL00428>
- Zyx: Zyx<Δ41> PMID:25728696
